microRNA set: circadian behavior
Species: Homo sapiens
Database: miEAA, miRPathDB GO Biological process mature

microRNAs (7):
- hsa-miR-6731-5p
- hsa-miR-34a-3p
- hsa-miR-125a-5p
- hsa-miR-200a-5p
- hsa-miR-518c-3p
- hsa-miR-8085
- hsa-miR-153-3p
